mmu-miR-219-5p
Mus musculus, RegNetwork

Targets (350):
Zfp407, Kcna4, Mrtfa, Tgfb3, Aff4, Ntng1, Etv5, Ywhaz, Fzd4, Ttc5, Sox6, Isl1, Frmd6, Sfmbt1, Mknk2, Sav1, Hsph1, Shc1, Rhobtb1, P4ha1, Tfpi, Fhip1b, Slc41a1, Lpp, Nhlh1,
Tnpo3, Cc2d1a, Sema4g, Rab9b, Furin, Csrnp3, Aqp11, Eya2, Gxylt1, Fbxo42, Pcdh17, Dnal1, Prox1, Tacc1, Foxk2, Cep192, Hmga2, Slc30a4, Zbtb44, Pitpna, Zfpm2, Mms19, Tex26, Kcne5, Cgnl1,
Laptm5, Cd53, Snrk, Ubr1, Plxnc1, Gprc5b, Megf11, Pkig, Slc31a1, Dmd, Ugcg, Zfp827, Elovl7, BC032203, Smg8, Dmxl1, Enpp6, Sap130, Scai, Slc16a6, Ergic1, Flrt3, Camk2g, Abl2, Ppp1r14b,
Klra1, Rnf6, Arhgef12, Gba2, Spg21, Cxxc4, 9230109A22Rik, Ascl2, Klra2, Cdh3, Ccdc28a, Purg, Tmod2, Prdm16, Zbtb7c, Nol4, Rbms1, Arid3b, Atf7ip2, Prl8a1, Ank, Map9, Slc8a1, Dyrk1a, Pum2,
Eya3, Rbm24, Robo1, Gsk3b, Crb3, Zc3h4, Esr1, Cd164, Htr1a, Reps2, Ube2n, Sorcs1, Akap6, Septin7, Ap3b1, Speg, Trim31, Fzd5, Trim34a, Cyp4f39, Acox1, Mapt, Pigg, Lactb, Kbtbd8,
Syncrip, Gm5420, Nek6, Podxl, Heph, Dcbld2, Epha7, Cpeb3, Catsperb, Ube2z, Dync1i2, Pi4k2a, Plcxd3, Col9a1, Fam199x, Mfng, Mef2d, Ccdc177, Hoxa1, Fbxw7, Tmem98, Topors, Zfp697, Ubash3b, Zbtb18,
Ulk3, Dnajc6, Pik3c2a, Armc8, Fbxo41, Ttbk1, Thsd7b, Btrc, Ablim1, Sugt1, Fam91a1, Lrrc8a, Camk2a, Slc24a2, Rorb, Ddah1, Nipa2, Lgalsl, Klb, Efnb2, Hps3, Mamdc2, Elmod2, Pdgfra, Cacul1,
Cbx2, Cycs, Slc39a10, Ankrd44, Col11a1, Ankrd52, Afap1l2, Cd2ap, Pigr, Tsc22d2, Ngrn, Sall4, Rem1, Hes5, Rorc, Dcaf10, Trhde, Fbxo27, Necap1, Son, Ube3a, Npepps, Appl2, Has3, 4930523C07Rik,
Cep164, Otx2, Ocrl, Crlf3, Coro1c, Pitpnm2, Cpeb2, Phf19, Fnbp4, Il11ra2, Gse1, Myocd, Ms4a2, Atp10d, Mstn, Inpp5j, Fchsd2, Arhgap6, Mkrn3, Tcf12, Clec4f, Wtap, Prkci, Lpar1, Ccdc92b,
Klf16, Nudcd1, Foxj3, Slk, Psg25, Itsn1, Mier3, Gtf3c2, Parm1, Rybp, Zfp800, Phlpp1, Flot2, Fbxo3, Ccna2, Pknox1, Chmp7, Tsen15, Ube2h, Reck, Tm6sf1, Nr2c2, Insig1, Mtpn, Ing3,
Epha4, Klra7, Cask, Fmnl2, Sh3d19, Hbp1, Rbpms, Foxp1, Hras, Zdhhc16, Nol4l, Serpinh1, Ppig, Mll2, Arl4c, Glce, Rbm27, AI987944, Clvs2, Rassf3, Gtpbp1, Nipal2, Abhd13, Eya1, Dgat2l6,
Elk1, Serpinb5, Rhoq, Sipa1l1, Cad, Tgfbr2, Trmt11, Fcsk, Cnep1r1, Plk2, Tanc2, Usp15, Akap13, T, Slco6d1, Nfia, Arih1, Rad23b, Glg1, Laptm4a, Kif1b, Tab3, Cxxc5, Klf4, Odz2,
Mecom, Ptpru, Phactr2, Orc4, Pdzrn4, Sdk1, Zcchc24, Tpcn1, Mapk1ip1l, Ube2v1, Celf2, Sp4, Ash1l, Hoxd13, Vldlr, Camk1d, Pcdh19, Prickle1, Ralgds, Clasp1, Plek2, Pus10, Ncoa2, Pakap, Xpr1,
Tlk1, Dazap1, Scn5a, Rab35, Esr2, Zfp704, Thrb, Hoxd3, Skida1, Greb1l, Zfp148, Fbxl22, Mindy2, Tpm1, Syne1, Fam20b, Slc4a8, Ppt1, Fap, Slc1a6, Syt5, Tra2b, Shh, Tnfsf14, Zeb2
